# sister chromatid biorientation (GO:0031134)

Organism: Mus musculus
Source: miEAA, GO Annotations indirect mature

microRNAs (5):
mmu-miR-582-5p, mmu-miR-17-5p, mmu-miR-504-5p, mmu-miR-335-5p, mmu-miR-301b-3p
